# Secondary growth hormone deficiency

Organism: Homo sapiens
Source: DisGeNET, all sources
Class: Disease or Syndrome

Score 0.1 to 0.3 (11):
GLI3, KCNJ11, MEN1, NF2, PDGFB, SMARCB1, ABCC8, UCP2, AIP, SUFU, CDH23

UMLS: C4024716
